Organism: Homo sapiens
Source: Gene Ontology annotations
Aspect: biological process
Evidence codes: IBA biological aspect of ancestor; IDA direct assay; IEA electronic annotation; IMP mutant phenotype; ISS sequence or structural similarity

Genes annotated directly (4):
- LAMTOR1 (late endosomal/lysosomal adaptor, MAPK and MTOR activator 1): involved in, IEA; ISS; IBA
- KIF16B (kinesin family member 16B): involved in, IMP PMID:15882625
- GRIA1: involved in, IEA
- TBC1D16 (TBC1 domain family member 16): involved in, IDA PMID:23019362

Further genes annotated to more specific terms (19):
RAB29, TRAT1, PSEN1, SCRIB, OPTN, ARAP1, SNCA, RAMP3, LDLR, INPP5F, ANXA2, NSF, NSG1, AP1AR, VAMP3, POPDC1, ECE1, EPS15, PCSK9

GO term: regulation of receptor recycling
Any process that modulates the frequency, rate, or extent of receptor recycling.
Identifier: GO:0001919
Parent terms: is a regulation of signaling; is a regulation of macromolecule metabolic process
Regulates: regulates receptor recycling
Child terms with annotated genes: negative regulation of receptor recycling (5); positive regulation of receptor recycling (14)
